Gene list: iswi-type complex
Species: Homo sapiens
Database: Harmonizome dataset COMPARTMENTS Text-mining Protein Localization Evidence Scores
Description: Any nuclear protein complex that contains an ATPase subunit of the imitation switch (ISWI) family. ISWI ATPases are involved in assembling chromatin and in sliding and spacing nucleosomes to regulate transcription of nuclear RNA polymerases I, II, and III and also DNA replication, recombination and repair. (Gene Ontology, GO_0031010)
Set type: cellular component
Association: protein-cellular component associations from automated text-mining of biomedical literature
Measurement: association by text-mining

Genes (237):
SMARCA5 BAZ1B WIPF2 CHRAC1 POLE3 H3-3A H3-3B H3-7 SMARCA4 FOXA1 ZNF668 MYBBP1A TFAP2C BAZ2A CECR2 EYA1 SMARCA2 MUM1 ZNF154 WAC BPTF ARID3A BAZ1A EYA3 UTP3
NR3C1 EPM2AIP1 SPO11 PKNOX1 IRF4 YEATS4 HDAC9 TTF1 DNMT3B CHD1 FOXJ2 ALX1 PAX5 SETD2 H2AC20 H2AC18 H2AC19 B3GNT3 VNN1 SATB1 RAG2 DNAH8 SPI1 H2AX CPEB1
PBRM1 EBF1 KAT2A LIF MND1 JCHAIN CD4 ING5 IKZF1 RUNX1 TRAC NFATC2IP FOSL2 DEK POLR2E H4C14 H4C15 H4C3 H4C2 H4C12 H4C4 H4C9 H4C11 H4C8 H4C1
H4C5 H4C6 H4C13 H4C16 CYP19A1 NPAS2 CTCF PRDM9 SMARCA1 BMP10 NAP1L1 GATA3 PRMT5 ADAM23 ATM TLX1 KAT5 AVPR1A PAX2 HDAC10 IL7R BATF MYH1 USP2 PIGM
RSF1 MARS1 ADAM28 STRA13 MYOD1 GATA2 KDM4A OXA1L ESR1 CXXC1 SIRT7 SFTPA2 PTF1A FZD3 MACROH2A1 HMGB1 KLF9 GHRHR PSIP1 TBX21 EZH2 SIRT1 CENPS IRAK3 HLTF
MYOG IPO13 CRTC2 HOXB4 GMNN H1-3 CYP17A1 CHD7 TET2 GSAP NIT1 BCL11B NDN IL22 AICDA STAT3 RELB HDAC1 RAB25 FOXP3 KAT7 SPTB WIF1 TCF7L2 HPSE
NUPR1 ETS1 KLF4 BCL6 TCF7 LGALS4 CIITA SOX6 CDKN2D PPARGC1B TP53 THBS4 EP300 RELA SIX1 HDAC11 CDX2 MEIS1 CREB1 LMO2 SFTPA1 RNF168 H2AC7 H2AC14 H2AJ
H2AC17 H2AC12 KMT2B H2AC11 MACROH2A2 H2AC4 H2AC8 H1-5 H2AZ2 SOCS3 CERT1 FANCI CENPA UHRF1 STN1 WASH7P WASH6P WASHC1 SUV39H1 BRWD1 MCPH1 RBBP4 RPA2 SLBP DDX21
NFE2 CDA FANCD2 ID1 UBTF ABCA1 CNTLN MGAM NOTCH1 WAS MYB KAT2B DDX19B H2AB1 H2AB2 RAD51 ATP11A RB1 PCNA CHD4 TOP1 PARP1 LYZ DAD1 STAT6
ARG2 ARID1A JUN DNMT1 KLF2 RAG1 CR2 METTL13 NFYB OTX2 GCNT2 SP1
